Organism: Mus musculus
Source: Mouse Genome Informatics, Mammalian Phenotype annotations of single-gene genotypes

Genes whose perturbation gives this phenotype (2):
- Atp7a (ATPase, copper transporting, alpha polypeptide): Atp7a<Mo-Btlr>/Atp7a<+> PMID:22869751; Atp7a<Mo-2Btlr>/Atp7a<+> PMID:22869751; Atp7a<Mo-8J>/Atp7a<+>; 1 more
- Oca2 (oculocutaneous albinism II): Oca2<p-un>/Oca2<p-un>

Phenotype: mosaic coat color
a random coat color pattern due to genetically different populations of cells in the skin e.g. as the result of X-inactivation
Identifier: MP:0010389
Synonyms: mosaic coat colour
Parent terms: is a variegated coat color
